Organism: Caenorhabditis elegans
Source: Gene Ontology annotations
Aspect: biological process
Evidence codes: IGI genetic interaction; IMP mutant phenotype

Genes annotated directly (9):
- lin-12 (lin-12/Notch intracellular domain): involved in, IMP (results in morphogenesis of muscle cell projection) PMID:23539368
- lag-1 (Suppressor of hairless protein homolog): involved in, IMP (results in morphogenesis of muscle cell projection) PMID:23539368
- mig-10 (Abnormal cell migration protein 10): involved in, IGI with abi-1 (occurs in excretory cell) PMID:23022657; IMP (occurs in excretory cell) PMID:23022657
- unc-40 (Netrin receptor unc-40): involved in, IGI with madd-2 (results in morphogenesis of muscle cell projection) PMID:23539368; IMP (results in morphogenesis of muscle cell projection) PMID:23539368
- abi-1 (SH3 domain-containing protein): involved in, IGI with mig-10 (occurs in excretory cell) PMID:23022657; IMP (occurs in excretory cell) PMID:23022657
- unc-53 (Adapter protein unc-53;Calponin-homology (CH) domain-containing protein): involved in, IMP (occurs in excretory cell) PMID:23022657
- apx-1 (Anterior pharynx in excess protein 1;Delta-like protein;EGF-like domain-containing protein): involved in, IMP (results in morphogenesis of muscle cell projection) PMID:23539368
- sel-12 (Presenilin sel-12): involved in, IMP (results in morphogenesis of muscle cell projection) PMID:23539368
- madd-2 (E3 ubiquitin-protein ligase TRIM9): involved in, IMP (results in morphogenesis of muscle cell projection) PMID:23539368

Further genes annotated to more specific terms (136):
alfa-1, apl-1, ast-1, axl-1, bug-1, C33F10.8, C34F6.10, C49H3.3, cam-1, catp-8, cdh-1, cdh-12, cdh-4, cdh-5, cdh-8, cdk-5, cdka-1, ced-10, ceh-17, cle-1, clec-38, cmk-1, col-99, crml-1, cwn-2,
ddr-1, ddr-2, dep-1, dgn-1, dgn-2, dlk-1, dma-1, dmd-3, dyf-7, efn-2, efn-3, efn-4, egl-46, enu-3.1, enu-3.2, enu-3.3, enu-3.5, enu-3.6, epi-1, F20H11.4, F54F2.7, fax-1, fln-1, fmi-1, gex-2,
gex-3, hmr-1, kal-1, klc-2, kpc-1, lam-1, lam-2, lim-6, lim-7, lin-18, lin-23, lrk-1, M04G7.2, mab-20, madd-4, maph-1.1, maph-1.2, maph-1.3, mau-2, max-2, mel-11, mig-15, mig-2, mnr-1, ncam-1,
nid-1, pak-1, pink-1, plx-2, pry-1, ptp-3, pxn-2, R06F6.8, rac-2, rack-1, rig-3, rig-6, rin-1, rpm-1, sad-1, sax-3, seu-1, slt-1, smp-1, smp-2, sop-2, sor-3, spas-1, spon-1, src-1,
sut-6, syg-1, syg-2, T07F12.4, T28F4.3, tax-2, tax-4, ten-1, ttx-3, unc-115, unc-129, unc-130, unc-3, unc-30, unc-33, unc-39, unc-42, unc-44, unc-5, unc-51, unc-6, vab-1, vab-8, wrk-1, wve-1,
Y105C5A.24, Y39A3A.4, Y48G9A.9, Y71G12B.31, Y71H2AM.12, zag-1, zfr-1, zig-1, zig-11, zig-3, ZK616.65

GO term: cell projection morphogenesis
The process in which the anatomical structures of a cell projection are generated and organized.
Identifier: GO:0048858
Parent terms: is a anatomical structure morphogenesis; is a cell projection organization; part of cell morphogenesis
Child terms with annotated genes: plasma membrane bounded cell projection morphogenesis (139)
